# normal protein export from nucleus during glucose starvation

Organism: Schizosaccharomyces pombe
Source: PomBase single-locus phenotype annotations

A cellular process phenotype observed in the vegetative growth phase of the life cycle in which the occurrence of protein export from nucleus is normal (i.e. indistinguishable from wild type) under conditions of glucose starvation.

Genes whose perturbation gives this phenotype (2):
- scr1 (DNA-binding transcription repressor, glucose sensing, Scr1): scr1-S408A,S410A (amino_acid_mutation, Not assayed or wild type, microscopy) PMID:22140232; scr1-S332A,S333A (amino_acid_mutation, Not assayed or wild type, microscopy) PMID:22140232; scr1-S235A (amino_acid_mutation, Not assayed or wild type, microscopy) PMID:22140232
- ppk9 (serine/threonine protein kinase Ppk9): ppk9delta (deletion, microscopy) PMID:22140232

Identifier: FYPO:0005748
Synonyms: normal protein export from nucleus during cellular response to glucose starvation; normal protein export from nucleus during glucose depletion; normal protein export from nucleus during glucose deprivation
Parent terms: is a normal protein transport
